Organism: Homo sapiens
Source: Harmonizome dataset GO Biological Process Annotations 2015
Set type: biological process

Genes (10):
HNF4A, FABP3, CETP, ANGPTL3, ABCA1, LIPG, GPAM, LYST, APOA1, ABCG1

Set: phospholipid homeostasis
Any process involved in the maintenance of an internal steady state of phospholipid within an organism or cell. (Gene Ontology, GO_0055091)
Link: http://amigo.geneontology.org/amigo/term/GO:0055091
